Disease: Charcot-Marie-Tooth disease type 2B1
Species: Xenopus laevis
Database: Alliance of Genome Resources disease annotations
Description: A Charcot-Marie-Tooth disease type 2 that has material basis in homozygous mutation in the lamin A/C gene (LMNA) on chromosome 1q22.
Identifier: DOID:0110156
Synonyms: autosomal recessive axonal CMT4C1; autosomal recessive Charcot-Marie-Tooth disease type 2B1; Charcot-Marie-Tooth disease, axonal, autosomal recessive, B1; CHARCOT-MARIE-TOOTH DISEASE, AXONAL, AUTOSOMAL RECESSIVE, TYPE 2B1; Charcot-Marie-Tooth disease, axonal, Type 2B1; Charcot-Marie-Tooth disease, neuronal, Type 2B1
Parent terms: is a Charcot-Marie-Tooth disease type 2; is a autosomal recessive disease; is a Laminopathies
Evidence codes: IEA electronic annotation

Associated genes (2):
- lmna.L (lamin A/C L homeolog): implicated via orthology, IEA based on LMNA (Hsa)
- lmna.S (lamin A/C S homeolog): implicated via orthology, IEA based on LMNA (Hsa)
